# adenylate cyclase binding

Organism: Caenorhabditis elegans
Source: Gene Ontology annotations
Aspect: molecular function
Evidence codes: IBA biological aspect of ancestor

Binding to an adenylate cyclase.

Genes annotated directly (2):
- cas-1 (Adenylyl cyclase-associated protein;C-CAP/cofactor C-like domain-containing protein): enables, IBA
- cas-2 (C-CAP/cofactor C-like domain-containing protein): enables, IBA

Identifier: GO:0008179
Synonyms: adenylyl cyclase binding
Parent terms: is a enzyme binding
